# metathoracic tibial transverse bristle row

Organism: Drosophila melanogaster
Source: FlyBase phenotype annotations (phenotypic class, or the anatomical structure affected)

Any bristle located in the only transversely oriented row (TR) on the posterior side of the metathoracic tibia.

Genes whose perturbation gives this phenotype (2):
- en (engrailed): en<1> PMID:4627463; en<1> PMID:479744
- esc (extra sexcombs): esc<1>

Identifier: FBbt:00004446
Parent terms: is a microchaeta; is a metathoracic leg mechanosensory bristle; part of metathoracic tibia
